growth hormone receptor signaling pathway via JAK-STAT
Mus musculus, Gene Ontology annotations

The process in which STAT proteins (Signal Transducers and Activators of Transcription) are activated by members of the JAK (janus activated kinase) family of tyrosine kinases, following the binding of physiological ligands to the growth hormone receptor. Once activated, STATs dimerize and translocate to the nucleus and modulate the expression of target genes.

Identifier: GO:0060397
Synonyms: JAK-STAT cascade involved in growth hormone signalling pathway
Parent terms: is a growth hormone receptor signaling pathway
Aspect: biological process
Evidence codes: IBA biological aspect of ancestor; IDA direct assay; IEA electronic annotation; IMP mutant phenotype; ISO sequence orthology

Genes annotated directly (8):
- Cul5 (cullin 5): acts upstream of or within, ISO
- Ghr (growth hormone receptor): acts upstream of or within, ISO | involved in, IDA PMID:8702683
- Jak2 (Janus kinase 2): acts upstream of or within, ISO | involved in, IMP PMID:20304997; IDA PMID:8923468; IBA; ISO; 1 more
- Rnf7 (ring finger protein 7): acts upstream of or within, ISO
- Socs2 (suppressor of cytokine signaling 2): acts upstream of or within, ISO
- Stat3 (signal transducer and activator of transcription 3): involved in, IDA PMID:8923468; IBA; ISO
- Stat5a (signal transducer and activator of transcription 5A): involved in, IDA PMID:8702683; IBA; IEA
- Stat5b (signal transducer and activator of transcription 5B): involved in, IDA PMID:8923468; IBA; IEA; ISO

Genes annotated directly: involved in, IBA (4):
- Jak1 (Janus kinase 1)
- Jak3 (Janus kinase 3)
- Stat6 (signal transducer and activator of transcription 6)
- Tyk2 (tyrosine kinase 2)
